# pathogen

Organism: Homo sapiens
Source: Harmonizome dataset GeneRIF Biological Term Annotations
Set type: biological term
Association: gene-biological term associations from literature-supported statements describing functions of genes
Measurement: association by literature curation

A biological agent that causes disease or illness to its host (Experimental Factor Ontology, EFO_0000643)

Genes (93):
AIM2, APOL1, ATG16L1, AVP, BPIFA1, BSG, C1QA, C1QB, C3, C4BPA, CAMP, CCL17, CCR1, CCR2, CCR5, CD14, CD163, CD207, CD209, CD274, CD46, CEL, CNOT8, CR1, CRNN,
CRP, CST3, CXCL10, CXCR4, DEFB4A, DMBT1, FCAR, FLOT1, FN1, FPR2, GBP1, GBP2, GZMB, GZMH, IFNB1, IFNG, IGH, IL10, IL17A, IL1B, IL6, INS, ITGA2, ITGB1, KLRK1,
LTF, MAP3K5, MAPK1, MAPKAPK2, MCL1, MEFV, MMP2, NAIP, NCAM1, NCR1, NLRP3, NOD2, NOS2, NQO1, NR2C2, OXT, P2RX7, PDCD1, PDCD1LG2, PLP2, PPARG, PRAME, PRKACA, PTGER4, PTX3,
RAC2, RIGI, RNASEL, SELE, SIGLEC7, SNCA, STAT1, SYK, TLR2, TLR3, TLR4, TLR5, TLR9, TNF, TREM1, TYROBP, VCP, XDH
